swimming behavior
Mus musculus, Gene Ontology annotations

The response to external or internal stimuli that results in the locomotory process of swimming. Swimming is the self-propelled movement of an organism through the water.

Identifier: GO:0036269
Synonyms: swimming behaviour
Parent terms: is a locomotory behavior
Aspect: biological process
Evidence codes: IEA electronic annotation; IMP mutant phenotype; ISO sequence orthology

Genes annotated directly (9):
- Slc30a4 (solute carrier family 30 (zinc transporter), member 4): involved in, IMP PMID:15109702
- Ido1 (indoleamine 2,3-dioxygenase 1): acts upstream of or within, IMP PMID:19234218
- Casp3 (caspase 3): involved in, IEA
- Bloc1s5 (biogenesis of lysosomal organelles complex-1, subunit 5, muted): involved in, IMP PMID:15109702
- Bace1 (beta-site APP cleaving enzyme 1): involved in, IEA
- Alk (anaplastic lymphoma kinase): acts upstream of or within, IMP PMID:17487225
- Igf1 (insulin-like growth factor 1): involved in, ISO
- Otop1 (otopetrin 1): involved in, IMP PMID:15109702
- Bloc1s6 (biogenesis of lysosomal organelles complex-1, subunit 6, pallidin): involved in, IMP PMID:15109702
